Drugs and their targets in the Therapeutic Target Database (DSigDB)
Organism: Homo sapiens

BRN 2736542: inhibitor of MMP1
CHEMBL75433: inhibitor of MMP1
CHEMBL371715: inhibitor of MMP1
N-(Ethylphosphoryl)-L-isoleucyl-L-Trp-NHCH3: inhibitor of MMP1
CHEMBL197632: inhibitor of MMP1
CHEMBL368972: inhibitor of MMP1, MMP13
CHEMBL172912: inhibitor of MMP1, MMP13
CHEMBL175113: inhibitor of MMP1, MMP13
Apratastat: inhibitor of MMP1, MMP13, ADAM17
CHEMBL48474: inhibitor of MMP1, MMP13, MMP8
CHEMBL301565: inhibitor of MMP1, MMP13, MMP8
CHEMBL295066: inhibitor of MMP1, MMP13, MMP8
CHEMBL11306: inhibitor of MMP1, MMP8
CHEMBL508461: inhibitor of MMP12
CHEMBL572980: inhibitor of MMP12
DB07683: inhibitor of MMP12
AGN-PC-080CLF: inhibitor of MMP12
AGN-PC-080CLH: inhibitor of MMP12
CHEMBL572979: inhibitor of MMP12
CHEMBL575895: inhibitor of MMP12
CHEMBL583771: inhibitor of MMP12
AGN-PC-0BEOR7: inhibitor of MMP12; drug s of MMP12
CHEMBL572947: inhibitor of MMP12
AGELADINE A: inhibitor of MMP12
N-(biphenyl-4-ylsulfonyl)-D-leucine: inhibitor of MMP12
CP-271485: inhibitor of MMP12
CHEMBL574666: inhibitor of MMP12
AC1LE3DF: inhibitor of MMP12
AGN-PC-003JEI: inhibitor of MMP13
CHEMBL51013: inhibitor of MMP13
CHEMBL460515: inhibitor of MMP13
SMR000103217: inhibitor of MMP13
CHEMBL605201: inhibitor of MMP13
CHEMBL500351: inhibitor of MMP13
CHEMBL70176: inhibitor of MMP13
CHEMBL462629: inhibitor of MMP13
CHEMBL176319: inhibitor of MMP13
CHEMBL583588: inhibitor of MMP13, MMP12
CHEMBL566511: inhibitor of MMP13, MMP12
CHEMBL51638: inhibitor of MMP13, MMP8
